GO term: exonucleolytic trimming to generate mature 3'-end of 5.8S rRNA from tricistronic rRNA transcript (SSU-rRNA, 5.8S rRNA, LSU-rRNA)
Species: Mus musculus
Database: Gene Ontology annotations
Description: Exonucleolytic digestion of a pre-rRNA molecule to generate the mature 3'-end of a 5.8S rRNA molecule derived from an originally tricistronic pre-rRNA transcript that contained the Small Subunit (SSU) rRNA, the 5.8S rRNA, and the Large Subunit (LSU) rRNA in that order from 5' to 3' along the primary transcript.
Identifier: GO:0000467
Parent terms: is a rRNA 3'-end processing; part of maturation of 5.8S rRNA from tricistronic rRNA transcript (SSU-rRNA, 5.8S rRNA, LSU-rRNA)
Aspect: biological process
Evidence codes: IBA biological aspect of ancestor; IEA electronic annotation

Genes annotated directly (1):
- Exosc10 (exosome component 10): involved in, IEA; IBA

Genes annotated directly: involved in, IBA (9):
- Eri2 (exoribonuclease 2)
- Exosc8 (exosome component 8)
- Exosc1 (exosome component 1)
- Eri3 (exoribonuclease 3)
- Eri1 (exoribonuclease 1)
- Exosc2 (exosome component 2)
- Exosc9 (exosome component 9)
- Exosc3 (exosome component 3)
- Exosc7 (exosome component 7)
